Organism: Xenopus tropicalis
Source: Gene Ontology annotations
Aspect: biological process
Evidence codes: IBA biological aspect of ancestor; IEA electronic annotation

Genes annotated directly (1):
- kif24 (kinesin family member 24): acts upstream of or within, IEA | involved in, IBA

Genes annotated directly: involved in, IBA (8):
- kif2c (kinesin family member 2C)
- nckap5l (NCK-associated protein 5-like)
- stmn3 (stathmin 3)
- stmn2 (stathmin 2)
- kif2a (kinesin heavy chain member 2A)
- stmn1 (stathmin 1)
- stmn4 (stathmin 4)
- katnb1 (katanin regulatory subunit B1)

GO term: microtubule depolymerization
The removal of tubulin heterodimers from one or both ends of a microtubule.
Identifier: GO:0007019
Synonyms: microtubule disassembly; microtubule shortening
Parent terms: is a microtubule polymerization or depolymerization; is a protein depolymerization; is a supramolecular fiber organization
